Organism: Homo sapiens
Source: Rat Genome Database disease ontology annotations
Evidence codes: EXP inferred from experiment; IAGP association of genotype and phenotype

Genes annotated directly (1):
- ACTN2 (actinin alpha 2): EXP from CTD; IAGP from ClinVar; IAGP from OMIM; 20 more

Disease: dilated cardiomyopathy 1AA
A dilated cardiomyopathy that has material basis in mutation in the ACTN2 gene on chromosome 1q43.
Identifier: DOID:0110428
Synonyms: CARDIOMYOPATHY, DILATED, 1AA, WITH OR WITHOUT LEFT VENTRICULAR NONCOMPACTION; CMD1AA
Parent terms: is a autosomal dominant disease; is a dilated cardiomyopathy
